# protein serine/threonine kinase activity

Organism: Pseudomonas aeruginosa PAO1
Source: Gene Ontology annotations
Aspect: molecular function
Evidence codes: IBA biological aspect of ancestor; IDA direct assay; IEA electronic annotation

Catalysis of the reactions: ATP + protein serine = ADP + protein serine phosphate, and ATP + protein threonine = ADP + protein threonine phosphate.

Genes annotated directly (4):
- PA0486 (serine/threonine protein kinase): enables, IEA; IBA
- PA1782 (serine/threonine-protein kinase): enables, IBA
- PA2727 (pseudo): enables, IBA
- ppkA (serine/threonine protein kinase PpkA): enables, IDA PMID:9852028; IEA; IBA

Genes annotated directly: enables, IEA (4):
- PA5008 (hypothetical protein)
- stk1 (serine-threonine kinase Stk1)
- PA1769 (phosphoenolpyruvate synthase regulatory protein)
- PA4780 (hypothetical protein)

Identifier: GO:0004674
Parent terms: is a protein kinase activity
